Organism: Homo sapiens
Source: BloodGen3 blood transcription modules
Method: co-expression across 16 blood transcriptome conditions

Genes (19):
UBE2I, RSL24D1, ELF1, SEC61G, GSTK1, CSTB, MAPKAPK3, LOC374395, BRD2, TPI1, MAP4K2, TMEM230, SYF2, RAB8A, SLC25A3, TRMT5, DECR1, DBI, NDUFB5

Module: M14.41
Module aggregate: A24
